Esophageal progenitor cell, Peripheral blood
Homo sapiens, CellMarker 2.0

Papers: Retinoic acid receptor γ activation promotes differentiation of human induced pluripotent stem cells into esophageal epithelium. Journal of gastroenterology 2020 (PMID 32556644)
Tissue: Peripheral blood
Condition: normal

Marker genes (1):
- RPE65 (retinoid isomerohydrolase RPE65): reported as p63; experiment (PMID 32556644)
